Sox17 (SRY (sex determining region Y)-box 17)
Mus musculus, TFLink, small-scale evidence

Targets (11):
- Macc1 (metastasis associated in colon cancer 1): inferred by curator [TRRUST]; PMID 29087512, 24407731; inferred by curator [TRRUST]; PMID 29087512, 24407731
- Lef1 (lymphoid enhancer binding factor 1): chromatin immunoprecipitation assay, inferred by curator [GTRD, TRRUST]; PMID 20802155, 29087512, 27924024
- Lama1 (laminin, alpha 1): inferred by curator [TRRUST]; PMID 15220343, 29087512
- Mbp (myelin basic protein): inferred by curator [TRRUST]; PMID 29087512, 16988043
- Ccnd1 (cyclin D1): chromatin immunoprecipitation assay, inferred by curator [GTRD, TRRUST]; PMID 29087512, 19479035, 21957254, 27924024
- Sftpc (surfactant associated protein C): inferred by curator [TRRUST]; PMID 16574095, 29087512
- Nepn (nephrocan): chromatin immunoprecipitation assay, inferred by curator [GTRD, TRRUST]; PMID 29087512, 25209250, 27924024
- Cer1 (cerberus 1, DAN family BMP antagonist): chromatin immunoprecipitation assay, inferred by curator [GTRD, TRRUST]; PMID 24585688, 29087512, 27924024
- Ctnnb1 (catenin beta 1): chromatin immunoprecipitation assay, inferred by curator [GTRD, TRRUST]; PMID 29087512, 21957254, 27924024
- Foxa2 (forkhead box A2): inferred by curator [TRRUST]; PMID 29087512, 23033340
- Foxj1 (forkhead box J1): inferred by curator [TRRUST]; PMID 16574095, 29087512
